diacylglycerol biosynthetic process
Dictyostelium discoideum, Gene Ontology annotations

The chemical reactions and pathways resulting in the formation of diacylglycerol, a glyceride in which any two of the R groups (positions not specified) are acyl groups while the remaining R group can be either H or an alkyl group.

Identifier: GO:0006651
Synonyms: diacylglycerol anabolism; diacylglycerol biosynthesis; diacylglycerol formation; diacylglycerol synthesis; diglyceride biosynthesis
Parent terms: is a diacylglycerol metabolic process; is a acylglycerol biosynthetic process
Aspect: biological process
Evidence codes: ISS sequence or structural similarity

Genes annotated directly (1):
- dgat2 (diacylglycerol O-acyltransferase 2): acts upstream of or within, ISS | involved in, ISS
